Organism: Mus musculus
Source: Gene Ontology annotations
Aspect: biological process
Evidence codes: IBA biological aspect of ancestor; IEA electronic annotation; ISO sequence orthology; ISS sequence or structural similarity

Genes annotated directly (2):
- Ears2: involved in, IEA; IBA; ISO
- Eprs1 (glutamyl-prolyl-tRNA synthetase 1): involved in, IEA; ISS; ISO

GO term: glutamyl-tRNA aminoacylation
The process of coupling glutamate to glutamyl-tRNA, catalyzed by glutamyl-tRNA synthetase. The glutamyl-tRNA synthetase is a class-I synthetase. The activated amino acid is transferred to the 2'-OH group of a glutamic acid-accetping tRNA. The 2'-O-aminoacyl-tRNA will ultimately migrate to the 3' position via transesterification.
Identifier: GO:0006424
Parent terms: is a tRNA aminoacylation for protein translation
